familial atrial fibrillation 3
Homo sapiens, Rat Genome Database disease ontology annotations

A familial atrial fibrillation that has material basis in heterozygous mutation in the KCNQ1 gene on chromosome 11p15.5-p15.4.

Identifier: DOID:0061372
Synonyms: ATFB3
Parent terms: is a familial atrial fibrillation; is a autosomal dominant disease
Evidence codes: EXP inferred from experiment; IAGP association of genotype and phenotype

Genes annotated directly (1):
- KCNQ1 (potassium voltage-gated channel subfamily Q member 1): EXP from CTD; IAGP from ClinVar; IAGP from ClinVar PMID:10560595; 23 more | susceptibility, IAGP from OMIM
